Organism: Mus musculus
Source: Enrichr library ChEA 2022
Set type: target genes near binding peaks of a transcription factor in ChIP experiments
Resource: https://maayanlab.cloud/chea3/

Genes (49):
Actl9 Actn2 Akt2 Arhgap23 Brdt Cacng2 Cd300ld Cdh13 Cnnm2 Dlg2 Efcab5 Egln3 Erich1 Esd Galnt2 Grid2ip Hmgn5 Ifnar2 Il15 Il17ra Incenp Inpp4b Rif1 Itsn1 Lifr
Mctp2 Mtnr1a Myl3 Nuf2 Pde11a Ppargc1a Ppil1 Prtg Rcan2 Rit1 Rplp1 Runx1 Slc25a26 Slc9a3 Sp7 Tns4 Trim27 Trpm7 Vamp3 Vegfa Vgll4 Vti1a Wscd2 Ypel2

Gene list: RUNX1 26923725 Chip-Seq MACROPHAGESS Mouse
Study: PMID:26923725
